# Fxn

Organism: Mus musculus
Source: miEAA, miRTarBase mature

microRNAs (6):
mmu-miR-3470b mmu-miR-3085-3p mmu-miR-3113-5p mmu-miR-3087-3p mmu-miR-1896 mmu-miR-3064-5p
